Organism: Rattus norvegicus
Source: Alliance of Genome Resources disease annotations
Evidence codes: IEA electronic annotation

Associated genes (1):
- Sag (S-antigen visual arrestin): implicated via orthology, IEA based on SAG (Hsa)

Disease: retinitis pigmentosa 96
A retinitis pigmentosa characterized by difficulty with night vision and progressive visual field constriction beginning as early as the third decade of life, but most patients retain good visual acuity into the seventh decade that has material basis in heterozygous mutation in the SAG gene on chromosome 2q37.
Identifier: DOID:0061104
Synonyms: autosomal dominant retinitis pigmentosa 96; RP96
Parent terms: is a autosomal dominant disease; is a retinitis pigmentosa
